Structure: follicle stimulating hormone secreting cell
Species: Danio rerio
Database: Alliance of Genome Resources curated wild-type expression
Identifier: ZFA:0009202
Synonyms: delta basophil; gonadotrope; gonadotroph
Parent terms: is a anatomical entity; is a peptide hormone secreting cell; part of proximal pars anterior
Aspect: zebrafish anatomy

Genes expressed here (3):
- pgr (progesterone receptor): (Adult, RNA in situ) PMID:27113852
- fshb (follicle stimulating hormone subunit beta): (Adult, RNA in situ) PMID:27113852
- cga (glycoprotein hormones, alpha polypeptide): (Larval:Protruding-mouth, RNA in situ) PMID:25489906; (Hatching:Long-pec, RNA in situ) PMID:25489906
